# SCF-dependent proteasomal ubiquitin-dependent protein catabolic process

Organism: Aspergillus nidulans FGSC A4
Source: Gene Ontology annotations
Aspect: biological process
Evidence codes: IBA biological aspect of ancestor; IEA electronic annotation

The chemical reactions and pathways resulting in the breakdown of a protein or peptide by hydrolysis of its peptide bonds, initiated by the covalent attachment of ubiquitin, with ubiquitin-protein ligation catalyzed by an SCF (Skp1/Cul1/F-box protein) complex, and mediated by the proteasome.

Genes annotated directly (5):
- ANIA_00226 (putative ubiquitin conjugating enzyme (UbcC)): involved in, IEA
- ANIA_02636 (F-box protein): involved in, IEA
- culA (cullin CDC53): involved in, IBA; IEA
- sconB: involved in, IBA; IEA
- skpA (SCF ubiquitin ligase subunit skpA): involved in, IBA; IEA

Genes annotated directly: involved in, IBA (9):
- ANIA_02861 (F-box/WD repeat-containing protein)
- ANIA_04237 (uncharacterized protein)
- ANIA_04535 (F-box domain protein)
- ANIA_05209 (F-box protein)
- ANIA_06086 (SCF ubiquitin ligase complex subunit HRT3)
- ANIA_08051 (F-box domain protein)
- ANIA_08909 (F-box protein)
- ANIA_09113 (Leucine Rich Repeat domain protein)
- grrA

Identifier: GO:0031146
Synonyms: SCF-dependent proteasomal ubiquitin-dependent protein breakdown; SCF-dependent proteasomal ubiquitin-dependent protein catabolism; SCF-dependent proteasomal ubiquitin-dependent protein degradation
Parent terms: is a proteasome-mediated ubiquitin-dependent protein catabolic process
